RPAP2 (Homo sapiens): relations recorded in MSigDB transcription factor motif sets

RPAP2 has its expression controlled by GATA1; HOXA4; SP1.